generalized epilepsy with febrile seizures plus 10
Xenopus laevis, Alliance of Genome Resources disease annotations

A generalized epilepsy with febrile seizures plus that has material basis in heterozygous mutation in HCN1 on chromosome 5p12.

Identifier: DOID:0111296
Synonyms: GEFS+10; GEFS+, type 10; GEFSP10; generalised epilepsy with febrile seizures plus 10; generalised epilepsy with febrile seizures plus type 10; generalized epilepsy with febrile seizures plus, type 10
Parent terms: is a generalized epilepsy with febrile seizures plus
Evidence codes: IEA electronic annotation

Associated genes (2):
- hcn1.L (hyperpolarization activated cyclic nucleotide gated potassium channel 1 L homeolog): implicated via orthology, IEA based on HCN1 (Hsa)
- hcn1.S (hyperpolarization activated cyclic nucleotide gated potassium channel 1 S homeolog): implicated via orthology, IEA based on HCN1 (Hsa)
